Transcription factor: ESR2 (estrogen receptor 2)
Species: Homo sapiens
Database: ChEA3, Enrichr query co-occurrence library
Content: the 300 genes that most often appear with the factor in gene lists submitted for enrichment analysis

Co-occurring genes (298):
ESR1, MYC, FOS, JUN, NCOA3, AKR1B1, EGFR, EGR1, PPARG, TP53, PTGS2, BCL2, CDKN1A, SMAD3, PTP4A3, BHLHE40, HIF1A, STAT1, ATF3, NR3C1, RUNX1, VDR, STAT3, AURKB, RARA,
MYB, HOOK2, IGF1R, VEGFA, PXDN, DLEC1, CCND1, BRCA1, TCF7L2, IL6, KLF4, KIT, ETS1, NR4A2, CXCL10, CXCR4, NR5A1, IGF1, FGFR1, PGR, LGALS12, PKN1, LEF1, ABCB1, PPARA,
MMP2, GATA3, BDNF, MELTF, EGR2, FOXO3, ADRB2, FOXO1, THBS1, NFKB1, GDF15, CCND2, CTNNB1, HNF4A, RORA, E2F1, RUNX2, SERPINE1, DDR2, FZR1, FN1, CDK1, LRIG1, NR4A1, BCL6,
PDPK1, ICAM1, FYN, CREB1, NANOS2, SP1, PRDM1, RXRA, NOTCH1, PPARGC1A, PLPPR3, SRC, PRKCA, EP300, MDM2, IRF1, THRB, EPAS1, HHAT, CHEK2, CD44, KLF5, WT1, TNF, ERBB4,
PIK3R1, GATD3, PRNP, HOOK1, KDR, CYP1B1, TINAGL1, RELA, IL1B, MITF, AKT1, AHR, MRTFA, CEBPB, PPARD, IGFBP3, PRKCB, SGK3, MMP9, SREBF1, RARB, NCOR2, MET, CAV1, ITGB3,
FASN, SMAD2, MAPK1, DPYSL2, EDN1, NFATC2, GATA2, SOX2, CACNA1A, BCL11A, EFNA2, PRKCSH, PAX5, SOCS3, CXXC1, CCL2, FOXA1, CELSR1, GSK3B, IRS1, MECOM, SLC6A2, SGK1, PARP1, LPL,
ABCA1, FLT1, BRCA2, BIRC5, KCNH4, TCF7L1, RB1, CHD6, DHX8, PML, APP, TGIF1, NR3C2, NFE2L2, RET, MYCN, PLAU, COL1A1, CXCL12, HDAC9, ZEB1, SMAD7, JUNB, CREBBP, NFIA,
IRS2, FLI1, ERG, CDK6, SMAD4, CADPS2, FGFR2, MAF, NFKBIA, FOSL2, FBF1, SOX9, TGFB1, IRF8, UCHL1, EBF1, SLC6A4, NFKB2, GADD45B, ERBB3, MEF2C, KCNMA1, DUSP12, PDGFRA, SOX5,
MAX, PTEN, LEP, NTRK2, FHL2, PAX6, FGF13, LOXL2, ZBTB16, LONP1, FANCA, TGFBR2, NPPC, ABL1, BACH2, THRA, HSP90AA1, FOSL1, CYP1A1, ERBB2, GLI2, DUSP6, EGR3, JUND, MAFB,
CDKN2A, PGF, CEBPA, HMOX1, GLI1, TOP2A, MAPT, NR2F1, ETS2, PRKCE, FZD9, ADM, ID2, CCN2, HDAC1, SLC2A1, PTPRC, SERPINB8, MAPK8, CFTR, REL, TP63, NELL2, ATM, JAK2,
POLR1G, IRF4, TGM2, LPAR1, MAPK3, GSN, NR5A2, CYP19A1, FST, CDH2, ANXA1, RXRG, HSPA5, IL1A, VSIG2, MME, SNCA, CHEK1, GADD45G, EPHA4, DPP4, FOSB, SIRT1, CREM, STAT5A,
IL10, MEIS1, VCAM1, RUNX1T1, CACNA1C, SOX4, RGS18, TRAF3, CD36, HSPB1, FOXP1, KLF2, NDRG1, BMP2, GNAS, TXNIP, MAPK14, POLR2D, TGFB2, PRKCQ, RUNX3, IRF7, PRKN
